Signature: Viral_Delpuech02_14genes_UpRegulated
Species: Homo sapiens
Database: GeneSigDB
Description: Table 2 Genes up-regulated in HCCs (Hepatocellular carcinomas) tumour tissues
Tissue: Viral
Study organism: Human
Platform: RT-PCR
Source paper: PMID 11973655, Table2a1

Genes (13):
- FN1 (fibronectin 1)
- GDF15 (growth differentiation factor 15)
- HMGA1 (high mobility group AT-hook 1)
- LCN2 (lipocalin 2)
- MMP14 (matrix metallopeptidase 14)
- RAD23A (RAD23 nucleotide excision repair protein A)
- RHOA (ras homolog family member A)
- RPS6KA3 (ribosomal protein S6 kinase A3)
- SLC25A5 (solute carrier family 25 member 5)
- SPARC (secreted protein acidic and cysteine rich)
- TRAM1 (translocation associated membrane protein 1)
- TUBA1B (tubulin alpha 1b)
- UBE2A (ubiquitin conjugating enzyme E2 A)
